Organism: Mus musculus
Source: Gene Ontology annotations
Aspect: biological process
Evidence codes: IDA direct assay

Genes annotated directly (1):
- Irgm2 (immunity-related GTPase family M member 2): involved in, IDA PMID:34078740

GO term: protein targeting to vacuolar membrane
The process of directing proteins towards the vacuolar membrane; usually uses signals contained within the protein.
Identifier: GO:0044395
Parent terms: is a protein targeting to membrane; is a protein targeting to vacuole; is a protein localization to vacuolar membrane
